iModulon: oxyR ALE iModulon
Species: Escherichia coli K-12 MG1655
Database: iModulonDB, dataset precise815
Category: Redox Stress
Method: independent component analysis of an RNA expression compendium
Expression variance explained: 0.10%

Member genes:
- yaaA (b0006): peroxide stress resistance protein YaaA [Function unknown]
- hemH (b0475): ferrochelatase [Coenzyme transport and metabolism]
- dps (b0812): stationary phase nucleoid protein that sequesters iron and protects DNA from damage [Inorganic ion transport and metabolism]
- trxB (b0888): thioredoxin reductase [Post-translational modification, protein turnover,and chaperones]
- bhsA (b1112): DUF1471 domain-containing multiple stress resistance outer membrane protein BhsA [Cell wall/membrane/envelope biogenesis]
- xthA (b1749): exodeoxyribonuclease III [Replication, recombination and repair]
- mqo (b2210): malate:quinone oxidoreductase [Energy production and conversion]
- hemF (b2436): coproporphyrinogen III oxidase [Coenzyme transport and metabolism]
- gntT (b3415): high-affinity gluconate transporter [Inorganic ion transport and metabolism]
- glpE (b3425): thiosulfate sulfurtransferase GlpE [Inorganic ion transport and metabolism]
- yibV (b4615): PF15596 family protein YibV [Function unknown]
- katG (b3942): hydroperoxidase I [Inorganic ion transport and metabolism]
- yijE (b3943): cystine exporter [Amino acid transport and metabolism]
- oxyR (b3961): DNA-binding transcriptional dual regulator OxyR [Transcription]
